Organism: Saccharomyces cerevisiae S288C
Source: Gene Ontology annotations
Aspect: molecular function
Evidence codes: IDA direct assay

Genes annotated directly (1):
- MON1: enables, IDA (occurs in Mon1-Ccz1 complex; has input ComplexPortal:CPX-1674) PMID:37463208

GO term: guanyl nucleotide exchange factor inhibitor activity
Binds to and stops, prevents or reduces the activity of a guanyl nucleotide exchange factor.
Identifier: GO:1990624
Parent terms: is a enzyme inhibitor activity
